Human immunodeficiency virus Matrix p17 (HIV MA)
Therapeutic Target Database, clinical trial target

Gene: HIV MA
Synonyms: gag
Function: p6-gag: Plays a role in budding of the assembled particle by interacting with the host class E VPS proteins TSG101 and PDCD6IP/AIP1.

Drugs by highest clinical status
Phase 2: F4co vaccine
